ZHX1-C8orf76 (Homo sapiens): relations recorded in curated interaction databases

ZHX1-C8orf76 interacts with ALDH1A3 (BioGRID) [PMID 33961781]; ALMS1 (BioGRID) [PMID 33961781]; ANXA1 (IntAct) [PMID 32814053]; APBB2 (IntAct) [PMID 32814053]; ATG4C (BioGRID) [PMID 33961781]; ATN1 (IntAct) [PMID 32814053]; BBS10 (BioGRID) [PMID 33961781]; BORA (BioGRID) [PMID 33961781]; CALR (IntAct) [PMID 32814053]; CDH1 (IntAct) [PMID 32814053]; COMMD4 (BioGRID) [PMID 33961781]; CRYAA (IntAct) [PMID 32814053]; CSTF2T (BioGRID) [PMID 33961781]; DHX38 (BioGRID) [PMID 33961781]; DISC1 (BioGRID) [PMID 33961781]; DLST (IntAct) [PMID 32814053]; DMXL2 (BioGRID) [PMID 33961781]; DYNC1H1 (IntAct) [PMID 32814053]; F13A1 (IntAct) [PMID 32814053]; FANCG (BioGRID) [PMID 33961781]; GIPC1 (IntAct) [PMID 32814053]; HAUS5 (BioGRID) [PMID 33961781]; HTT (IntAct) [PMID 32814053]; NEK7 (IntAct) [PMID 32814053]; OPTN (IntAct) [PMID 32814053].
ZHX1-C8orf76 interacts with PAK1 (IntAct) [PMID 32814053]; PANK4 (BioGRID) [PMID 33961781]; PHKB (BioGRID) [PMID 33961781]; PNPLA2 (BioGRID) [PMID 33961781]; PPIP5K1 (BioGRID) [PMID 33961781]; PRKAR2B (BioGRID) [PMID 33961781]; PYCR1 (BioGRID) [PMID 33961781]; RIC8B (BioGRID) [PMID 33961781]; SPG11 (BioGRID) [PMID 33961781]; TMEM123 (IntAct) [PMID 32814053]; TSC22D3 (BioGRID) [PMID 33961781]; TUBA4A (BioGRID) [PMID 33961781]; TUBB8 (BioGRID) [PMID 33961781]; UBE2Z (BioGRID) [PMID 33961781]; UBR4 (BioGRID) [PMID 33961781]; ZDHHC17 (IntAct) [PMID 32814053].